Organism: Homo sapiens
Source: TargetScan Human 7.2
Method: predicted from conserved seed matches in 3' UTRs; 8mer sites are usually the strongest, then 7mer-m8 and 7mer-A1

Predicted targets whose best site is 7mer-a1 (76):
WNT8B, XIAP, CDH2, UPP2, RC3H1, HNRNPA1, ANXA11, AMD1, TEAD1, SP2, SLCO3A1, BTG1, BMAL2, NTN1, MPZL1, CDK13, ZNF281, PFKM, TLR4, TNC, ZBTB10, ATG14, CHST7, HSPA5, PIMREG,
TFDP2, HM13, DCAF12, UBE2Z, GOSR1, PDK3, TMOD2, FUT8, FBXO3, IL6ST, ARMCX3, STUM, MAPK1, PITPNA, SOX4, AC104472.1, GMEB1, SEL1L, IPO9, PAX6, RCHY1, TNIK, FBXO30, PARP2, CAMK2N1,
ELOVL1, ZBTB20, TFRC, KAZALD1, TAGLN2, C15orf32, MINDY2, CCDC171, SOCS7, MOCS2, AGO1, TUT4, MTCH2, PHKA2, PSMB5, MLEC, PDIA3, LINC01460, KCTD16, NFYA, RACK1, DIS3, SYT11, FHL5, AC093802.1,
AHCY

Predicted targets whose best site is 7mer-m8 (49):
- CFAP141 (cilia and flagella associated protein 141)
- PDCD7 (programmed cell death 7)
- PDE3B (phosphodiesterase 3B)
- MMD2 (monocyte to macrophage differentiation associated 2)
- GTF2I (general transcription factor IIi)
- DNAJB5 (DnaJ heat shock protein family (Hsp40) member B5)
- SLC39A13 (solute carrier family 39 member 13)
- PSMF1 (proteasome inhibitor subunit 1)
- DRC5 (dynein regulatory complex subunit 5)
- STK40 (serine/threonine kinase 40)
- CNPY4 (canopy FGF signaling regulator 4)
- PCBD2 (pterin-4 alpha-carbinolamine dehydratase 2)
- LMOD3 (leiomodin 3)
- TAT (tyrosine aminotransferase)
- AK4 (adenylate kinase 4)
- CEP85 (centrosomal protein 85)
- MED1 (mediator complex subunit 1)
- ZBTB34 (zinc finger and BTB domain containing 34)
- MRPS23 (mitochondrial ribosomal protein S23)
- SPRED1 (sprouty related EVH1 domain containing 1)
- PRMT6 (protein arginine methyltransferase 6)
- AC174470.1
- USP49 (ubiquitin specific peptidase 49)
- SMUG1 (single-strand-selective monofunctional uracil-DNA glycosylase 1)
- GPR156 (G protein-coupled receptor 156)
- SRCAP (Snf2 related CREBBP activator protein)
- CTNNB1 (catenin beta 1)
- SH3PXD2A (SH3 and PX domains 2A)
- ST3GAL6 (ST3 beta-galactoside alpha-2,3-sialyltransferase 6)
- ACSBG1 (acyl-CoA synthetase bubblegum family member 1)
- MRS2 (magnesium transporter MRS2)
- YPEL2 (yippee like 2)
- FTCD (formimidoyltransferase cyclodeaminase)
- PRKAR1A (protein kinase cAMP-dependent type I regulatory subunit alpha)
- TPRG1 (tumor protein p63 regulated 1)
- CAND1 (cullin associated and neddylation dissociated 1)
- LCMT2 (leucine carboxyl methyltransferase 2)
- SCN2B (sodium voltage-gated channel beta subunit 2)
- MAPT (microtubule associated protein tau)
- STOX2 (storkhead box 2)
- USP37 (ubiquitin specific peptidase 37)
- SPPL3 (signal peptide peptidase like 3)
- RALGPS1 (Ral GEF with PH domain and SH3 binding motif 1)
- NMUR1 (neuromedin U receptor 1)
- KPNA4 (karyopherin subunit alpha 4)
- ZZEF1 (zinc finger ZZ-type and EF-hand domain containing 1)
- LEP (leptin)
- GINS2 (GINS complex subunit 2)
- TPD52 (tumor protein D52)

Predicted targets whose best site is 8mer (62):
AAK1 ABHD13 ATP6AP2 BMP8A BMP8B BSND CALCOCO1 CAMK2G CANX CNOT4 CWC25 EMSY EMX2 EPG5 EPHA4 EXT2 FAXC FGD4 FP15737 FREM2 GLCCI1 H3-3B HEMK1 HOXB4 ID4
ITPKB KBTBD11 KITLG KLF12 KLF3 MOSPD1 MTMR3 NAT10 NEGR1 NRAS PAOX PCED1A PHF20L1 PLD1 PPP1R12C PRKAA2 PROX2 PRRX1 PSMB9 PSPC1 PTPRG PTPRM S100PBP SKAP2 SLC25A37
SLF1 SYNGR3 TLCD2 TOX3 TRIQK TXK U2AF2 WAPL YY1 ZBTB5 ZDHHC21 ZMYM4

microRNA family: miR-668-3p
